Organism: Homo sapiens
Source: Harmonizome dataset TargetScan Predicted Nonconserved microRNA Targets
Set type: microRNA
Association: target gene-microRNA associations predicted using nonconserved miRNA seed sequences
Measurement: association by computational motif search

Genes (172):
PDE1C, ZFP1, NFS1, YAF2, DDX31, ZBBX, MPIG6B, MAT2B, KRABD5, ERP44, CXCL11, SCG2, TMEM212, ARL13B, SERBP1, SLC25A38, TOR1AIP2, TMPRSS13, CD200, FUCA1, VWA5A, GNAI3, MED8, GALK2, HPGD,
ARL14, OLIG3, TDRKH, TMEM213, ARFGEF1, TMEM260, SLC6A20, TMEM200B, SKA3, SNCA, SAMD9, CAP2, LRRC49, RUFY3, PRPS2, RSRP1, ERI2, CCNC, CHST8, HEXIM2, ENAH, HMGCLL1, HAVCR2, MS4A8, GLOD5,
GLOD4, RFC3, QPCTL, GPR84, KLRC4-KLRK1, PLEKHA3, KLRK1, CDRT4, ANGPT2, SCARA5, SLCO3A1, SERPINA11, PTPRH, CLLU1, ENPP5, TMPRSS11F, ARPP21, RDH16, NLRX1, GALR1, YBX2, IFT70A, PRAF2, C18orf54, DPP9-AS1,
KCNN4, SEPTIN8, PROSER3, PLA2G2D, HORMAD2, FLI1, SAMD5, SLC35A2, ZFP28, ST3GAL3, RGS21, AOX1, TMCO6, RAB29, GATA2, FAM156B, FAM156A, NHERF4, BICD2, PVR, POLR2J, SLC45A1, CLDN23, LAMP2, FGF7,
CSPG4, MAEA, TMEM129, ADGRA2, EPHA10, CAPN7, PAPLN, EBF2, GGPS1, METTL18, WDR81, CD33, ZNF497, MAP3K14, SLC22A31, GOSR2, LOC100507462, PXYLP1, ADRA2B, FERRY3, CSRNP3, WDR33, MAFF, TRIM44, ZBTB8A,
NCAN, GTF3C3, MACO1, GPR12, GRTP1, KCNK15, MROH1, CTH, NID2, XXYLT1, LHFPL4, FSHB, GEM, SURF4, SEMG1, BRD4, PAPOLB, SQLE, SPTLC1, MS4A4A, ALPI, ZSCAN16, GSTP1, OLFM4, HOXB5,
DNAI4, ZNF286B, ACTRT2, OSCAR, PRMT2, CDH3, HLA-DOA, CD300LB, LGI2, PLCL2, BMP7, SPRR2A, LYSMD4, ZNF286A, SLCO1B3, PTPN3, SLC35F2, GALNT15, KCNA6, SEMG2, KCNJ9, TPM3

Set: hsa-miR-133b
Link: http://www.targetscan.org/cgi-bin/targetscan/vert_70/targetscan.cgi?mirg=hsa-miR-133b
